NEUROD1 (neuronal differentiation 1)
Homo sapiens, TransmiR v3, ChIP-seq

Level 1: binding at a predicted promoter (342):
hsa-let-7a-2, hsa-let-7a-3, hsa-let-7b, hsa-mir-1-1, hsa-mir-1-2, hsa-mir-100, hsa-mir-10392, hsa-mir-10393, hsa-mir-10394, hsa-mir-10395, hsa-mir-10396a, hsa-mir-10397, hsa-mir-10398, hsa-mir-10399, hsa-mir-10400, hsa-mir-10401, hsa-mir-10524, hsa-mir-10526, hsa-mir-107, hsa-mir-10a, hsa-mir-11401, hsa-mir-1182, hsa-mir-1184-1, hsa-mir-1184-2, hsa-mir-1200,
hsa-mir-1203, hsa-mir-12114, hsa-mir-12119, hsa-mir-12122, hsa-mir-12124, hsa-mir-12127, hsa-mir-12129, hsa-mir-12130, hsa-mir-12133, hsa-mir-12135, hsa-mir-12136, hsa-mir-1224, hsa-mir-1225, hsa-mir-1231, hsa-mir-1233-2, hsa-mir-1234, hsa-mir-124-2, hsa-mir-1250, hsa-mir-125b-1, hsa-mir-126, hsa-mir-1260a, hsa-mir-1261, hsa-mir-1271, hsa-mir-128-2, hsa-mir-1285-2,
hsa-mir-1286, hsa-mir-129-2, hsa-mir-1296, hsa-mir-1301, hsa-mir-1302-10, hsa-mir-1302-2, hsa-mir-1302-3, hsa-mir-1302-7, hsa-mir-132, hsa-mir-133a-1, hsa-mir-133a-2, hsa-mir-135b, hsa-mir-144, hsa-mir-146b, hsa-mir-149, hsa-mir-1538, hsa-mir-1587, hsa-mir-1843, hsa-mir-190a, hsa-mir-195, hsa-mir-197, hsa-mir-2052, hsa-mir-2054, hsa-mir-2114, hsa-mir-212,
hsa-mir-219a-1, hsa-mir-23a, hsa-mir-23b, hsa-mir-24-1, hsa-mir-24-2, hsa-mir-2682, hsa-mir-26a-1, hsa-mir-26b, hsa-mir-27a, hsa-mir-27b, hsa-mir-28, hsa-mir-29b-2, hsa-mir-29c, hsa-mir-3059, hsa-mir-3085, hsa-mir-3124, hsa-mir-3134, hsa-mir-3143, hsa-mir-3151, hsa-mir-3155a, hsa-mir-3160-2, hsa-mir-3171, hsa-mir-3178, hsa-mir-3179-2, hsa-mir-3179-3,
hsa-mir-3180-1, hsa-mir-3180-2, hsa-mir-3180-3, hsa-mir-3180-4, hsa-mir-3180-5, hsa-mir-3184, hsa-mir-3185, hsa-mir-3188, hsa-mir-3190, hsa-mir-3198-1, hsa-mir-3199-1, hsa-mir-3202-1, hsa-mir-320b-1, hsa-mir-330, hsa-mir-335, hsa-mir-338, hsa-mir-33b, hsa-mir-342, hsa-mir-3529, hsa-mir-3609, hsa-mir-3619, hsa-mir-3622a, hsa-mir-3648-1, hsa-mir-3648-2, hsa-mir-3649,
hsa-mir-3650, hsa-mir-3661, hsa-mir-3664, hsa-mir-3665, hsa-mir-3666, hsa-mir-3675, hsa-mir-3678, hsa-mir-3681, hsa-mir-3686, hsa-mir-3688-2, hsa-mir-3690-1, hsa-mir-3692, hsa-mir-3714, hsa-mir-3913-1, hsa-mir-3913-2, hsa-mir-3915, hsa-mir-3918, hsa-mir-3919, hsa-mir-3921, hsa-mir-3925, hsa-mir-3926-2, hsa-mir-3928, hsa-mir-3934, hsa-mir-3972, hsa-mir-4252,
hsa-mir-4256, hsa-mir-4266, hsa-mir-4281, hsa-mir-4282, hsa-mir-4283-1, hsa-mir-4283-2, hsa-mir-4299, hsa-mir-4304, hsa-mir-4309, hsa-mir-4317, hsa-mir-4322, hsa-mir-4329, hsa-mir-4429, hsa-mir-4439, hsa-mir-4442, hsa-mir-4462, hsa-mir-4464, hsa-mir-4466, hsa-mir-4471, hsa-mir-4472-2, hsa-mir-4480, hsa-mir-4486, hsa-mir-4488, hsa-mir-4492, hsa-mir-449a,
hsa-mir-449b, hsa-mir-449c, hsa-mir-4508, hsa-mir-450a-1, hsa-mir-450a-2, hsa-mir-450b, hsa-mir-4514, hsa-mir-4516, hsa-mir-451a, hsa-mir-4520-2, hsa-mir-4521, hsa-mir-4526, hsa-mir-4530, hsa-mir-4632, hsa-mir-4638, hsa-mir-4647, hsa-mir-4660, hsa-mir-4665, hsa-mir-4667, hsa-mir-4674, hsa-mir-4678, hsa-mir-4683, hsa-mir-4697, hsa-mir-4699, hsa-mir-4704,
hsa-mir-4710, hsa-mir-4711, hsa-mir-4712, hsa-mir-4716, hsa-mir-4722, hsa-mir-4726, hsa-mir-4731, hsa-mir-4732, hsa-mir-4734, hsa-mir-4735, hsa-mir-4737, hsa-mir-4739, hsa-mir-4746, hsa-mir-4754, hsa-mir-4757, hsa-mir-4758, hsa-mir-4759, hsa-mir-4761, hsa-mir-4763, hsa-mir-4767, hsa-mir-4776-2, hsa-mir-4778, hsa-mir-4793, hsa-mir-486-1, hsa-mir-488,
hsa-mir-492, hsa-mir-497, hsa-mir-5002, hsa-mir-5003, hsa-mir-5004, hsa-mir-5087, hsa-mir-5093, hsa-mir-5186, hsa-mir-5188, hsa-mir-5190, hsa-mir-5191, hsa-mir-5192, hsa-mir-5194, hsa-mir-5195, hsa-mir-542, hsa-mir-548aa-1, hsa-mir-548ak, hsa-mir-548ap, hsa-mir-548av, hsa-mir-548c, hsa-mir-548d-2, hsa-mir-548f-1, hsa-mir-548f-5, hsa-mir-548s, hsa-mir-548v,
hsa-mir-5583-2, hsa-mir-563, hsa-mir-564, hsa-mir-568, hsa-mir-5684, hsa-mir-5692c-2, hsa-mir-5693, hsa-mir-5696, hsa-mir-5698, hsa-mir-5787, hsa-mir-592, hsa-mir-602, hsa-mir-603, hsa-mir-604, hsa-mir-606, hsa-mir-6073, hsa-mir-6077, hsa-mir-6080, hsa-mir-6081, hsa-mir-6083, hsa-mir-6084, hsa-mir-6089-1, hsa-mir-6090, hsa-mir-6126, hsa-mir-6129,
hsa-mir-6131, hsa-mir-6132, hsa-mir-639, hsa-mir-6499, hsa-mir-6504, hsa-mir-6510, hsa-mir-6511a-2, hsa-mir-6529, hsa-mir-657, hsa-mir-661, hsa-mir-670, hsa-mir-6717, hsa-mir-6724-1, hsa-mir-6724-3, hsa-mir-6730, hsa-mir-6736, hsa-mir-6738, hsa-mir-6740, hsa-mir-6756, hsa-mir-6770-2, hsa-mir-6773, hsa-mir-6777, hsa-mir-6782, hsa-mir-6794, hsa-mir-6808,
hsa-mir-6842, hsa-mir-6849, hsa-mir-6859-2, hsa-mir-6871, hsa-mir-6872, hsa-mir-6880, hsa-mir-6887, hsa-mir-7107, hsa-mir-711, hsa-mir-7112, hsa-mir-7155, hsa-mir-7156, hsa-mir-7160, hsa-mir-7845, hsa-mir-7846, hsa-mir-7848, hsa-mir-7849, hsa-mir-7852, hsa-mir-7854, hsa-mir-7973-1, hsa-mir-7973-2, hsa-mir-7978, hsa-mir-8053, hsa-mir-8057, hsa-mir-8065,
hsa-mir-8076, hsa-mir-8078, hsa-mir-8087, hsa-mir-8089, hsa-mir-873, hsa-mir-874, hsa-mir-876, hsa-mir-9-1, hsa-mir-9-3, hsa-mir-924, hsa-mir-938, hsa-mir-939, hsa-mir-9718, hsa-mir-9851, hsa-mir-9898, hsa-mir-9903, hsa-mir-9986

Level 2: binding at a promoter supported by high-throughput data (658):
hsa-mir-6780a, hsa-mir-591, hsa-mir-6812, hsa-mir-3192, hsa-mir-553, hsa-mir-4258, hsa-mir-3176, hsa-mir-3618, hsa-mir-129-1, hsa-mir-2355, hsa-mir-1243, hsa-mir-637, hsa-mir-548e, hsa-mir-6832, hsa-mir-6790, hsa-mir-4688, hsa-mir-4779, hsa-mir-345, hsa-mir-1276, hsa-mir-1913, hsa-mir-6891, hsa-mir-6826, hsa-mir-200b, hsa-mir-4729, hsa-mir-1266,
hsa-mir-18a, hsa-mir-6862-2, hsa-mir-4680, hsa-mir-3177, hsa-mir-4308, hsa-mir-4762, hsa-mir-6512, hsa-mir-4444-1, hsa-mir-3613, hsa-mir-1273c, hsa-mir-6839, hsa-mir-3173, hsa-mir-6748, hsa-mir-635, hsa-mir-3150a, hsa-mir-4422, hsa-mir-3677, hsa-mir-1287, hsa-mir-6853, hsa-mir-4434, hsa-mir-581, hsa-mir-3165, hsa-mir-2116, hsa-mir-4706, hsa-mir-6835,
hsa-mir-623, hsa-mir-588, hsa-mir-3917, hsa-mir-6801, hsa-mir-4639, hsa-mir-4323, hsa-mir-941-1, hsa-mir-933, hsa-let-7f-1, hsa-mir-1226, hsa-mir-4499, hsa-mir-6775, hsa-mir-20a, hsa-mir-590, hsa-mir-6818, hsa-mir-562, hsa-mir-4673, hsa-mir-3611, hsa-mir-548o-2, hsa-mir-6846, hsa-mir-6737, hsa-mir-6878, hsa-mir-8066, hsa-mir-4743, hsa-mir-4642,
hsa-mir-6727, hsa-mir-92b, hsa-mir-583, hsa-mir-4774, hsa-mir-6793, hsa-mir-4707, hsa-mir-3133, hsa-mir-636, hsa-mir-548u, hsa-mir-484, hsa-mir-548am, hsa-mir-1302-4, hsa-mir-6733, hsa-mir-5009, hsa-mir-216b, hsa-mir-5586, hsa-mir-6802, hsa-mir-6894, hsa-mir-4800, hsa-let-7c, hsa-mir-3162, hsa-mir-4786, hsa-mir-6719, hsa-mir-1281, hsa-mir-885,
hsa-mir-3671, hsa-mir-922, hsa-mir-1181, hsa-mir-5687, hsa-mir-6125, hsa-mir-5588, hsa-mir-340, hsa-mir-8064, hsa-mir-1303, hsa-mir-762, hsa-mir-7114, hsa-mir-1290, hsa-mir-1908, hsa-mir-6758, hsa-mir-548b, hsa-mir-1238, hsa-mir-185, hsa-mir-6165, hsa-mir-4764, hsa-mir-181b-2, hsa-mir-1255b-2, hsa-mir-6764, hsa-mir-3654, hsa-mir-2861, hsa-mir-6844,
hsa-mir-5695, hsa-mir-6840, hsa-mir-2110, hsa-mir-1248, hsa-mir-138-1, hsa-mir-6889, hsa-mir-148a, hsa-mir-30a, hsa-mir-628, hsa-let-7i, hsa-mir-378j, hsa-mir-6505, hsa-mir-1228, hsa-mir-598, hsa-mir-6511b-1, hsa-mir-6829, hsa-mir-4747, hsa-mir-98, hsa-mir-4473, hsa-mir-6779, hsa-mir-1253, hsa-mir-6855, hsa-mir-17, hsa-mir-16-2, hsa-mir-4777,
hsa-mir-611, hsa-mir-647, hsa-mir-3620, hsa-mir-1915, hsa-mir-551a, hsa-mir-1307, hsa-mir-586, hsa-mir-6732, hsa-mir-2467, hsa-let-7a-1, hsa-mir-6797, hsa-mir-153-1, hsa-mir-6783, hsa-mir-4633, hsa-mir-625, hsa-mir-33a, hsa-mir-3200, hsa-mir-6845, hsa-mir-99b, hsa-mir-19a, hsa-mir-6836, hsa-mir-6755, hsa-mir-7110, hsa-mir-4534, hsa-mir-4315-2,
hsa-mir-548an, hsa-mir-4749, hsa-mir-6784, hsa-mir-6857, hsa-mir-93, hsa-mir-218-1, hsa-mir-1236, hsa-mir-6831, hsa-mir-4297, hsa-let-7f-2, hsa-mir-339, hsa-mir-375, hsa-mir-4724, hsa-mir-3181, hsa-mir-609, hsa-mir-4657, hsa-mir-642a, hsa-mir-5690, hsa-mir-6877, hsa-mir-6816, hsa-mir-5088, hsa-mir-6873, hsa-mir-3653, hsa-mir-6828, hsa-mir-5089,
hsa-mir-4259, hsa-mir-6750, hsa-mir-550a-3, hsa-mir-5001, hsa-mir-4441, hsa-mir-3130-2, hsa-mir-103a-1, hsa-mir-4511, hsa-mir-6515, hsa-mir-3140, hsa-mir-6798, hsa-mir-6786, hsa-mir-7976, hsa-mir-4691, hsa-mir-6804, hsa-mir-6767, hsa-mir-7704, hsa-mir-199a-2, hsa-mir-6893, hsa-mir-664a, hsa-mir-5010, hsa-mir-6827, hsa-mir-6847, hsa-mir-1322, hsa-mir-8077,
hsa-mir-641, hsa-mir-4666a, hsa-mir-548a-3, hsa-mir-30c-1, hsa-mir-1537, hsa-mir-6749, hsa-mir-4742, hsa-mir-3145, hsa-mir-548ao, hsa-mir-943, hsa-mir-1183, hsa-mir-1291, hsa-mir-4295, hsa-mir-4999, hsa-mir-22, hsa-mir-3936, hsa-mir-505, hsa-mir-4452, hsa-mir-3942, hsa-mir-92a-1, hsa-mir-548j, hsa-mir-6862-1, hsa-mir-4677, hsa-mir-3909, hsa-mir-454,
hsa-mir-2277, hsa-mir-567, hsa-mir-630, hsa-mir-6814, hsa-mir-200a, hsa-mir-7106, hsa-mir-877, hsa-mir-3939, hsa-mir-6070, hsa-mir-1909, hsa-mir-3614, hsa-mir-6752, hsa-mir-4440, hsa-mir-6511a-1, hsa-mir-320e, hsa-mir-4695, hsa-mir-3922, hsa-mir-593, hsa-mir-6079, hsa-mir-4690, hsa-mir-1288, hsa-mir-3651, hsa-mir-550a-1, hsa-mir-676, hsa-mir-8072,
hsa-mir-4470, hsa-mir-4804, hsa-mir-5189, hsa-mir-4458, hsa-mir-4725, hsa-mir-4720, hsa-mir-6762, hsa-mir-4771-2, hsa-mir-760, hsa-mir-7-3, hsa-mir-183, hsa-mir-942, hsa-mir-4733, hsa-mir-5697, hsa-mir-15b, hsa-mir-6785, hsa-mir-6883, hsa-mir-499a, hsa-mir-361, hsa-mir-7705, hsa-mir-6824, hsa-mir-4307, hsa-mir-4741, hsa-mir-6781, hsa-mir-1178,
hsa-mir-4797, hsa-mir-4709, hsa-mir-3120, hsa-mir-4474, hsa-mir-5581, hsa-mir-1227, hsa-mir-5682, hsa-mir-6789, hsa-mir-7-1, hsa-mir-196b, hsa-mir-7113, hsa-mir-1244-1, hsa-mir-3944, hsa-mir-548d-1, hsa-mir-6879, hsa-mir-6770-3, hsa-mir-4738, hsa-mir-6854, hsa-mir-544b, hsa-mir-7703, hsa-mir-3659, hsa-mir-181b-1, hsa-mir-3163, hsa-mir-648, hsa-mir-1294,
hsa-mir-6509, hsa-mir-4653, hsa-mir-548bb, hsa-mir-3926-1, hsa-mir-4795, hsa-mir-4423, hsa-mir-8485, hsa-mir-378d-2, hsa-mir-4482, hsa-mir-4459, hsa-mir-6766, hsa-let-7e, hsa-mir-3691, hsa-mir-640, hsa-mir-941-3, hsa-mir-940, hsa-mir-6721, hsa-mir-3662, hsa-mir-1255a, hsa-mir-612, hsa-mir-1273d, hsa-mir-548k, hsa-mir-627, hsa-mir-99a, hsa-mir-6830,
hsa-mir-4644, hsa-mir-7855, hsa-mir-6508, hsa-let-7d, hsa-mir-130a, hsa-mir-301a, hsa-mir-671, hsa-mir-3122, hsa-mir-4301, hsa-mir-3198-2, hsa-mir-624, hsa-mir-5688, hsa-mir-548al, hsa-mir-550a-2, hsa-mir-580, hsa-mir-4775, hsa-mir-7-2, hsa-mir-30d, hsa-mir-3610, hsa-mir-6728, hsa-mir-3164, hsa-mir-125b-2, hsa-mir-548n, hsa-mir-125a, hsa-mir-3656,
hsa-mir-6800, hsa-mir-4453, hsa-mir-425, hsa-mir-320a, hsa-mir-1285-1, hsa-mir-6856, hsa-mir-644a, hsa-mir-6075, hsa-mir-4504, hsa-mir-320b-2, hsa-mir-5094, hsa-mir-6822, hsa-mir-6825, hsa-mir-6731, hsa-mir-8086, hsa-mir-6751, hsa-mir-1469, hsa-mir-3132, hsa-mir-4512, hsa-mir-6852, hsa-mir-548l, hsa-mir-921, hsa-mir-4750, hsa-mir-1252, hsa-mir-3655,
hsa-mir-6735, hsa-mir-3605, hsa-mir-629, hsa-mir-6820, hsa-mir-8082, hsa-mir-6884, hsa-mir-3960, hsa-mir-7856, hsa-mir-3607, hsa-mir-4448, hsa-mir-6843, hsa-mir-605, hsa-mir-761, hsa-mir-638, hsa-mir-6742, hsa-mir-6743, hsa-mir-3125, hsa-mir-1277, hsa-mir-6739, hsa-mir-7109, hsa-mir-7706, hsa-mir-1180, hsa-mir-6133, hsa-mir-6819, hsa-mir-3680-2,
hsa-mir-4672, hsa-mir-555, hsa-mir-6851, hsa-mir-6805, hsa-mir-1179, hsa-mir-937, hsa-mir-659, hsa-mir-4285, hsa-mir-5582, hsa-mir-6875, hsa-mir-4676, hsa-mir-6817, hsa-mir-4651, hsa-mir-658, hsa-mir-6799, hsa-mir-6776, hsa-mir-3658, hsa-mir-1262, hsa-mir-6865, hsa-mir-214, hsa-mir-4523, hsa-mir-6796, hsa-mir-6823, hsa-mir-4517, hsa-mir-6892,
hsa-mir-6859-3, hsa-mir-664b, hsa-mir-3189, hsa-mir-3179-4, hsa-mir-6746, hsa-mir-491, hsa-mir-4782, hsa-mir-4753, hsa-mir-6770-1, hsa-mir-429, hsa-mir-6780b, hsa-mir-6867, hsa-mir-3916, hsa-mir-6810, hsa-mir-4515, hsa-mir-6833, hsa-mir-6861, hsa-mir-1254-1, hsa-mir-3064, hsa-mir-548ar, hsa-mir-6806, hsa-mir-106b, hsa-mir-21, hsa-mir-96, hsa-mir-6886,
hsa-mir-2278, hsa-mir-6747, hsa-mir-130b, hsa-mir-4781, hsa-mir-6850, hsa-mir-1249, hsa-mir-4714, hsa-mir-4655, hsa-mir-16-1, hsa-mir-769, hsa-mir-6511b-2, hsa-mir-193a, hsa-mir-4663, hsa-mir-4449, hsa-mir-4326, hsa-mir-941-2, hsa-mir-554, hsa-mir-3138, hsa-mir-548at, hsa-mir-6506, hsa-mir-4260, hsa-mir-26a-2, hsa-mir-4796, hsa-mir-4522, hsa-mir-6741,
hsa-mir-6821, hsa-mir-4315-1, hsa-mir-6848, hsa-mir-4744, hsa-mir-3183, hsa-mir-3680-1, hsa-mir-7108, hsa-mir-7161, hsa-mir-4751, hsa-mir-2276, hsa-mir-3912, hsa-mir-1256, hsa-mir-626, hsa-mir-4659a, hsa-mir-3121, hsa-mir-4438, hsa-mir-3179-1, hsa-mir-6778, hsa-mir-4728, hsa-mir-1292, hsa-mir-3652, hsa-mir-128-1, hsa-mir-579, hsa-mir-4296, hsa-mir-6769a,
hsa-mir-6841, hsa-mir-3146, hsa-mir-616, hsa-mir-5187, hsa-mir-3199-2, hsa-mir-4503, hsa-mir-632, hsa-mir-5587, hsa-mir-6516, hsa-mir-7152, hsa-mir-1304, hsa-mir-210, hsa-mir-30b, hsa-mir-101-1, hsa-mir-148b, hsa-mir-589, hsa-mir-1229, hsa-mir-4263, hsa-mir-6882, hsa-mir-4306, hsa-mir-151a, hsa-mir-4730, hsa-mir-569, hsa-mir-600, hsa-mir-5585,
hsa-mir-6868, hsa-mir-3193, hsa-mir-558, hsa-mir-3615, hsa-let-7g, hsa-mir-1268b, hsa-mir-1289-1, hsa-mir-548aw, hsa-mir-30c-2, hsa-mir-4485, hsa-mir-3128, hsa-mir-103a-2, hsa-mir-4723, hsa-mir-6791, hsa-mir-1306, hsa-mir-6859-1, hsa-mir-3136, hsa-mir-423, hsa-mir-6890, hsa-mir-597, hsa-mir-643, hsa-mir-3684, hsa-mir-941-4, hsa-mir-182, hsa-mir-4525,
hsa-mir-4755, hsa-mir-101-2, hsa-mir-4479, hsa-mir-4766, hsa-mir-4745, hsa-mir-5706, hsa-mir-25, hsa-mir-6838, hsa-mir-1293, hsa-mir-578, hsa-mir-6501, hsa-mir-186, hsa-mir-324, hsa-mir-6774, hsa-mir-4727, hsa-mir-6807, hsa-mir-181a-2, hsa-mir-4748, hsa-mir-6874, hsa-mir-3158-1, hsa-mir-3153, hsa-mir-30e, hsa-mir-3940, hsa-mir-6866, hsa-mir-4765,
hsa-mir-8075, hsa-mir-6514, hsa-mir-3157, hsa-mir-551b, hsa-mir-4292, hsa-mir-8055, hsa-mir-204, hsa-mir-6895, hsa-mir-301b, hsa-mir-4803, hsa-mir-548f-3, hsa-mir-15a, hsa-mir-6864, hsa-mir-6837, hsa-mir-5000, hsa-mir-181a-1, hsa-mir-6885, hsa-mir-6834, hsa-mir-620, hsa-mir-4312, hsa-mir-5091, hsa-mir-4668, hsa-mir-3115, hsa-mir-365b, hsa-mir-6754,
hsa-mir-1914, hsa-mir-582, hsa-mir-7111, hsa-mir-7851, hsa-mir-7974, hsa-mir-1539, hsa-mir-2909, hsa-mir-3152, hsa-mir-5006, hsa-mir-4646, hsa-mir-191, hsa-mir-95, hsa-mir-4687, hsa-mir-3137, hsa-mir-4500, hsa-mir-1302-11, hsa-mir-744, hsa-mir-548ac, hsa-mir-571, hsa-mir-5047, hsa-mir-1343, hsa-mir-4721, hsa-mir-1278, hsa-mir-19b-1, hsa-mir-941-5,
hsa-mir-6803, hsa-mir-6729, hsa-mir-6124, hsa-mir-3127, hsa-mir-6761, hsa-mir-6759, hsa-mir-4648, hsa-mir-6763
